Organism: Homo sapiens
Source: miEAA, GO Annotations indirect mature

microRNAs (111):
hsa-let-7a-5p, hsa-let-7b-5p, hsa-let-7c-5p, hsa-let-7d-5p, hsa-let-7e-5p, hsa-let-7f-5p, hsa-let-7g-5p, hsa-let-7i-5p, hsa-miR-1271-3p, hsa-miR-1273h-5p, hsa-miR-141-5p, hsa-miR-149-3p, hsa-miR-193b-5p, hsa-miR-19a-5p, hsa-miR-19b-1-5p, hsa-miR-19b-2-5p, hsa-miR-202-3p, hsa-miR-204-5p, hsa-miR-211-5p, hsa-miR-214-5p, hsa-miR-29a-5p, hsa-miR-30a-5p, hsa-miR-30b-3p, hsa-miR-30b-5p, hsa-miR-30c-1-3p,
hsa-miR-30c-2-3p, hsa-miR-30c-5p, hsa-miR-30d-5p, hsa-miR-30e-5p, hsa-miR-3122, hsa-miR-3170, hsa-miR-3187-3p, hsa-miR-323a-5p, hsa-miR-3658, hsa-miR-3689a-3p, hsa-miR-3689b-3p, hsa-miR-3689c, hsa-miR-3913-5p, hsa-miR-3920, hsa-miR-3929, hsa-miR-411-5p, hsa-miR-4291, hsa-miR-4310, hsa-miR-4423-5p, hsa-miR-4435, hsa-miR-4458, hsa-miR-4477a, hsa-miR-4478, hsa-miR-4500, hsa-miR-450a-1-3p,
hsa-miR-4524a-3p, hsa-miR-4524b-3p, hsa-miR-4639-3p, hsa-miR-4662a-3p, hsa-miR-4701-5p, hsa-miR-4721, hsa-miR-4728-5p, hsa-miR-4755-3p, hsa-miR-4755-5p, hsa-miR-4781-3p, hsa-miR-485-5p, hsa-miR-5002-5p, hsa-miR-5006-3p, hsa-miR-516a-5p, hsa-miR-541-3p, hsa-miR-548s, hsa-miR-550a-3-5p, hsa-miR-550a-5p, hsa-miR-588, hsa-miR-615-3p, hsa-miR-623, hsa-miR-6501-5p, hsa-miR-6513-5p, hsa-miR-6514-3p, hsa-miR-654-5p,
hsa-miR-665, hsa-miR-6741-5p, hsa-miR-6748-5p, hsa-miR-6769a-5p, hsa-miR-6769b-5p, hsa-miR-6779-5p, hsa-miR-6780a-5p, hsa-miR-6785-5p, hsa-miR-6788-5p, hsa-miR-6794-3p, hsa-miR-6799-5p, hsa-miR-6811-3p, hsa-miR-6823-5p, hsa-miR-6832-5p, hsa-miR-6855-5p, hsa-miR-6880-5p, hsa-miR-6883-5p, hsa-miR-6884-5p, hsa-miR-6888-5p, hsa-miR-6890-5p, hsa-miR-6894-5p, hsa-miR-7106-5p, hsa-miR-7154-3p, hsa-miR-7157-5p, hsa-miR-7160-5p,
hsa-miR-7162-3p, hsa-miR-744-3p, hsa-miR-765, hsa-miR-766-5p, hsa-miR-7847-3p, hsa-miR-7856-5p, hsa-miR-7977, hsa-miR-876-3p, hsa-miR-887-5p, hsa-miR-92a-2-5p, hsa-miR-98-5p

microRNA set: L-glutamine:sodium symporter activity (GO:0140902)
